IBUTILIDE
Homo sapiens, Probes & Drugs

Targets (20):
- ADRA2B (adrenoceptor alpha 2B): biochemical pActivity 4.75
- ADRA2C (adrenoceptor alpha 2C): biochemical pActivity 5.5
- CACNA1C (calcium voltage-gated channel subunit alpha1 C): cellular pActivity 4.2
- CACNA1D (calcium voltage-gated channel subunit alpha1 D): cellular pActivity 4.2
- CACNA1F (calcium voltage-gated channel subunit alpha1 F): cellular pActivity 4.2
- CACNA1S (calcium voltage-gated channel subunit alpha1 S): cellular pActivity 4.2
- CACNA2D1 (calcium voltage-gated channel auxiliary subunit alpha2delta 1): activator
- CACNB1 (calcium voltage-gated channel auxiliary subunit beta 1): activator
- CACNG1 (calcium voltage-gated channel auxiliary subunit gamma 1): activator
- CHRM2 (cholinergic receptor muscarinic 2): cellular pActivity 4.66
- CHRM3 (cholinergic receptor muscarinic 3): biochemical pActivity 4.68
- DRD3 (dopamine receptor D3): biochemical pActivity 5.37
- HTR2A (5-hydroxytryptamine receptor 2A): cellular pActivity 4.6
- KCNH2 (potassium voltage-gated channel subfamily H member 2): blocker, inhibitor; biochemical pActivity 7.8; cellular pActivity 8.0; drug target
- KCNH6 (potassium voltage-gated channel subfamily H member 6): inhibitor
- KCNH7 (potassium voltage-gated channel subfamily H member 7): inhibitor
- KCNJ11 (potassium inwardly rectifying channel subfamily J member 11): inhibitor
- KCNK1 (potassium two pore domain channel subfamily K member 1): inhibitor
- KCNK6 (potassium two pore domain channel subfamily K member 6): inhibitor
- SLC6A4 (solute carrier family 6 member 4): biochemical pActivity 5.8
